TCEAL5 (Homo sapiens): relations recorded in curated interaction databases

TCEAL5 interacts with C3orf38 (BioGRID) [PMID 33961781]; DEDD (IntAct) [PMID 20195357]; HNF1A (IntAct) [PMID 20195357]; KLHL8 (BioGRID) [PMID 33961781]; NR4A2 (IntAct/BioGRID) [PMID 20195357]; PRKAR1A (IntAct) [PMID 20195357]; TCEAL3 (BioGRID) [PMID 33961781]; USP7 (BioGRID) [PMID 33961781]; ZNF74 (BioGRID) [PMID 33961781].